Mesosphaerum suaveolens: curated Gene Ontology annotations
Source: UniProt-GOA
Evidence codes: IDA direct assay

extracellular region (cellular component, GO:0005576)
- P84712 (Trypsin inhibitor HSTI): located in, IDA PMID:15142539

peptidase inhibitor activity (molecular function, GO:0030414)
- P84712: enables, IDA PMID:15142539

toxin activity (molecular function, GO:0090729)
- P84712: enables, IDA PMID:15142539
